Gene set: ELF1
Species: Homo sapiens
Database: Harmonizome dataset ChEA Transcription Factor Targets
Description: E74-like factor 1 (ets domain transcription factor). This gene encodes an E26 transformation-specific related transcription factor. The encoded protein is primarily expressed in lymphoid cells and acts as both an enhancer and a repressor to regulate transcription of various genes. Alternative splicing results in multiple transcript variants. [provided by RefSeq, Feb 2009] (NCBI Entrez Gene Database, 1997)
Link: http://www.ncbi.nlm.nih.gov/gene/1997
Set type: transcription factor
Association: target gene-transcription factor associations from low-throughput or high-throughput transcription factor functional studies
Measurement: association by data aggregation

Genes (1119):
AAGAB, AAMDC, ABHD14B, ABI1, ABRACL, ABTB3, ACBD5, ACER1, ACO2, ACOT12, ACOT2, ACOT7, ACOX1, ACP1, ACSS2, ACTL9, ACTR3, ACTR6, ACTR8, ACYP1, ADGRV1, ADISSP, ADO, ADRB3, AFM,
AGFG2, AGO2, AGO3, AGTPBP1, AGTRAP, AHDC1, AHNAK, AK1, AKIRIN2, AKT1S1, ALAS2, ALOXE3, ANAPC1, ANGEL1, ANGPTL7, ANKLE1, ANKRD54, ANXA4, AP1M2, AP3B2, AP3D1, APC2, APCDD1L, API5, APOA1,
APOBEC3A, APOL4, APTX, AQP10, ARCN1, ARF1, ARF4, ARHGAP26, ARHGAP27, ARHGEF15, ARHGEF18, ARL2, ARL2BP, ARL8A, ARMC10, ARRDC2, ASB17, ASGR1, ATAD2, ATG4C, ATL3, ATOX1, ATP13A1, ATP2A1, ATP5MF,
ATP5MK, ATP6V0E1, ATRAID, ATXN2L, AURKAIP1, AZI2, B3GNT3, B3GNT4, B3GNT6, B4GALT2, BAG1, BBIP1, BCAR4, BCAS2, BCL2L2, BEAN1, BEST2, BIN3, BLOC1S1, BLOC1S2, BLOC1S3, BLOC1S5, BLTP2, BMP1, BMS1,
BNIP2, BORCS6, BPIFB1, BRICD5, BRMS1, BTBD2, BTN3A1, C11orf16, C17orf107, C19orf47, C1D, C1QL4, C1QTNF2, C1QTNF4, C20orf173, C2CD2L, C2orf78, C5orf52, C5orf58, C6orf62, C9orf43, CA7, CACNB1, CAGE1, CALB1,
CAP1, CAPS, CASC2, CATIP, CATSPERQ, CAVIN4, CBARP, CBR3, CBX2, CCDC117, CCDC121, CCDC154, CCDC170, CCDC40, CCDC61, CCNDBP1, CCNG1, CCNK, CCNL2, CCNQP1, CCR7, CCS, CCT6A2P, CD14, CD164,
CD1C, CD276, CD2BP2, CD320, CD34, CD40, CD5, CD9, CDC123, CDC45, CDCA8, CDH5, CDK11B, CDK5R2, CEACAM16, CEACAM18, CEACAM19, CEACAM6, CEACAM8, CECR7, CENPQ, CEP162, CEP55, CEP57, CES1,
CFAP141, CFAP144, CFAP52, CFAP65, CFHR1, CHAF1A, CHEK2, CHERP, CHMP1B, CHP2, CHRNA4, CHRNB2, CHST3, CIB4, CIBAR2, CIDEC, CIMAP1A, CIMAP1D, CIT, CLASRP, CLCF1, CLDN7, CLEC14A, CLINT1, CLIP2,
CNGB3, CNOT3, CNPPD1, COL16A1, COL5A3, COL6A4P2, COL9A2, COMP, COPE, COPS3, COPS7A, COPZ1, COQ2, COQ8B, CORO7, CPLANE2, CPSF1, CPXM1, CRACD, CRAT, CREM, CRMA, CROCC, CRTC1, CRYAA,
CST7, CSTB, CTBP1, CTIF, CTSB, CTSS, CUEDC2, CUL1, CUL7, CUX1, CYB5R4, CYBC1, CYGB, CYTH2, D2HGDH, DAND5, DBNDD2, DBP, DCD, DCST1, DCTN1, DDX49, DDX52, DEFB122, DEFB123,
DESI1, DGLUCY, DIPK1A, DLG4, DLX3, DMAC1, DMAC2L, DMTN, DNAAF3, DNAJA3, DNAJC8, DND1, DOK2, DPAGT1, DPEP2, DPF1, DPP9, DRC3, DUSP1, DYNC2I2, EAF2, ECHS1, ECT2L, EDRF1, EFCAB13,
EFCAB8, EGLN2, EHD1, EIF2AK1, EIF3D, EIF3L, EIF4EBP3, ELF2, ELL, ELP3, ELP6, EMC3, EML3, EPHX1, EPS15L1, ERCC1, ERCC5, ERH, ESPL1, ESPNL, ETFA, EXOSC1, EXOSC3, FADS3, FAM110C,
FAM110D, FAM114A1, FAM120C, FAM171A2, FAM32A, FAM76B, FAM86C1P, FASTKD1, FBLN5, FBXL14, FBXO22-AS1, FBXO25, FBXO36, FCF1, FCGR2C, FCN3, FDXR, FILIP1, FKBP5, FLCN, FLJ36000, FLRT1, FLYWCH1, FMN1, FOSB,
FOXE1, FOXF1, FPR1, FRG2, FSAF1, GAPDH, GARIN1A, GAS2L1, GATA5, GATAD2A, GBA1, GBGT1, GDF15, GFM1, GFUS, GGA2, GHITM, GIMAP1, GIMAP2, GLIPR2, GLYCAM1, GMNN, GNA15, GNB3, GNL3,
GNL3L, GNPDA1, GNPTG, GOLGA6B, GOLT1B, GPI, GPR108, GPR162, GPR55, GPSM1, GRIK5, GRPEL2, GSK3A, GSTO1, GTF2E1, GTF3C1, GTF3C5, GTPBP1, GTPBP2, GTPBP4, GUCA1A, H2BC17, H2BC5, H2BC8, H2BW2,
HABP4, HAPLN4, HARS1, HAUS3, HAUS7, HBA2, HCN2, HCRT, HDAC6, HDIP1, HES5, HES7, HMG20B, HMX2, HNF4A, HOMEZ, HORMAD2, HOXA13, HOXB13, HOXB8, HOXC9, HPD, HPS1, HPS5, HPX,
HRAS, HRH1, HRK, HRNR, HS3ST6, HSD17B14, HSD3B7, HSDL2, HSFX2, HSPB8, HTR3B, HYAL1, HYCC2, IAH1, IBA57, ICAM1, ID3, IDI1, IGBP1, IGFN1, IGLON5, IL31, IL32, ING4, INO80,
INTS1, INTS2, INTS4, IP6K2, IRAK4, IRGQ, ISG15, ISL2, ISYNA1, ITGA5, ITGAE, ITGAL, JMJD8, JPH2, JRK, JUNB, JUND, KATNA1, KBTBD2, KCNC4, KCND1, KCNH5, KCNJ13, KCNN1, KCNN3,
KCTD13, KCTD4, KCTD5, KDM2A, KHDRBS1, KIAA0753, KIF26B, KLRB1, KMT2A, KMT5C, KPNA7, KREMEN2, KRT17, KRT222, KRT26, KRT32, KRT33A, KRT35, KRT37, KRT6C, KRT73, KRTCAP3, LACC1, LAG3, LAIR1,
LAIR2, LAMC1, LCE1A, LCN10, LDAH, LENEP, LENG8, LILRA4, LILRB2, LILRB4, LILRB5, LILRP2, LIN28A, LIN9, LINC00174, LINC01554, LINC02716, LINC03042, LLPH, LMNTD2, LMOD1, LNPEP, LOC100128542, LOC148413, LOC153684,
LOC401052, LOC442293, LOC493754, LOC645166, LORICRIN, LOXL2, LPCAT4, LRIF1, LRP3, LRRC37A, LRRC46, LRRC47, LRRC55, LRRC56, LRRC71, LRRC74A, LRRC8A, LRRC8B, LXN, LYL1, LYZL6, MAJIN, MAN2B1, MAP1S, MAP3K11,
MAP7D1, MAPK13, MAPK8IP3, MATN4, MAVS, MBD3L2, MBD3L5, MBOAT7, MCM8, MDM4, MED1, MED20, MED24, MEIS1, MEPCE, METTL13, METTL18, METTL6, MEX3D, MGAT1, MICOS13, MIEF2, MINDY3, MIR1225, MIR124-3,
MIR147A, MIR192, MIR202, MIR210, MIR320B2, MIR379, MIR512-2, MIR515-2, MIR7-3HG, MIR761, MIR937, MIRLET7G, MISP, MLXIP, MMP28, MNDA, MNX1, MOB1B, MON1B, MPG, MRNIP, MROH1, MRPL18, MS4A15, MSS51,
MT1X, MTA2, MTARC1, MTFR2, MTMR4, MTSS2, MUC20, MUSK, MX1, MXI1, MYBPHL, MYD88, MYH3, MYH7B, MYH9, MYL12A, MYL2, MYLK2, MYO15A, MYO19, MYO1C, MYO9B, NAA15, NAA40, NABP2,
NACAD, NADK2, NAE1, NAGLU, NAPG, NAT1, NBR1, NBR2, NCLN, NDUFA2, NDUFA3, NDUFS7, NEFH, NELFE, NFIA, NIBAN2, NIPAL2, NKIRAS1, NKX1-2, NLRP11, NMRK2, NOL6, NONO, NOP14-AS1, NOP2,
NPPA, NRN1L, NRSN2, NSMAF, NTSR2, NUDT5, NUMBL, NUP210, ODAD1, ODAD3, ODF2, OR10A3, OR10J3, OR1I1, OR2V2, OR2Y1, OR4Q3, OR5A2, ORAI3, OST4, OTUB1, P2RX6P, P2RX7, P4HTM, PACS1,
PAK4, PANX1, PANX3, PAQR7, PARP4, PARP6, PATE2, PCDH12, PCNX3, PDAP1, PDCD2L, PDCL2, PDE4A, PDPK1, PDXP, PEAK1, PEG10, PELP1, PER1, PES1, PEX1, PEX12, PEX2, PFDN6, PFKM,
PGD, PGLYRP4, PHKG1, PHLDB1, PHTF1, PHYHD1, PIDD1, PIGG, PIGM, PIGO, PIGQ, PIGU, PIP5KL1, PKN1, PKP1, PLA2G6, PLCB2, PLCD1, PLEC, PLEKHJ1, PLPP6, PLPPR3, PLSCR3, PLVAP, PM20D2,
PMS2P1, PNPLA6, POLK, POLR1D, POP1, PPCS, PPP1CB, PPP1R26, PPP1R3E, PPP1R7, PPP2CB, PPP2R1B, PPP2R3C, PPP2R5D, PPP4R3B, PPRC1, PRELP, PRKAR1B, PRMT2IP, PRMT7, PROC, PROCR, PRPF3, PRR14, PRR7,
PRRG2, PRSS16, PRSS33, PRX, PSD, PSG11, PSG3, PSMB3, PSMD13, PTTG3P, QARS, QPRT, R3HCC1L, RAB11FIP1, RAB1A, RAB23, RAB26, RAB33A, RAB40C, RAB5B, RABL3, RAD9B, RALY, RANBP6, RAPGEF6,
RASGRP1, RASSF1, RBL2, RBM14, RBM22, RBM3, RBM8A, RBMS1, RBSN, RBX1, RCC1, RCSD1, RDM1, RECQL, RERE, RETREG2, RGS10, RHBDD2, RHBG, RHOT1, RHOT2, RNASE11, RNASE9, RNASEH1, RNASEH2A,
RNASEH2C, RNF114, RNF121, RNF123, RNF167, RNF17, RNF175, RNF182, RNF220, RNF7, RNH1, ROBO3, ROMO1, RPAIN, RPL11, RPL19P12, RPL23AP7, RPL32, RPP25L, RPPH1, RPS15, RPS16, RPS19BP1, RPS6, RPS6KL1,
RSF1, RTKN, RTL1, RUVBL2, S100A6, S100A7A, S100A7P3, S1PR5, SAFB, SART3, SASH3, SAT2, SCAF1, SCARF1, SCFD1, SCN8A, SCP2, SCPEP1, SCRT1, SDAD1, SDC4, SDF4, SEC23B, SEC24C, SEH1L,
SELENOT, SELP, SEMG2, SEPHS2, SERINC2, SERPINA3, SERTAD1, SETD7, SF1, SF3B5, SFXN3, SGO2, SGSM2, SH2B1, SHBG, SHE, SIGLEC10, SIPA1, SIRPG, SIT1, SLBP, SLC10A4, SLC11A1, SLC12A1, SLC12A4,
SLC16A10, SLC16A14, SLC1A4, SLC22A17, SLC22A7, SLC25A17, SLC25A2, SLC25A38, SLC25A42, SLC25A45, SLC2A12, SLC30A2, SLC30A3, SLC35B4, SLC35G5, SLC38A3, SLC38A5, SLC39A13, SLC43A3, SLC51B, SLC6A3, SLC71A1, SLC7A1, SLCO2B1, SLURP1,
SLX4IP, SMG7, SMUG1, SNAPC4, SNAR-A6, SNAR-A8, SNORA55, SNORA64, SNORA7B, SNORD60, SNPH, SNRPA, SNRPB, SNRPB2, SNX4, SOAT1, SOCS1, SOD1, SON, SOWAHD, SPAG8, SPATA32, SPDEF, SPEF1, SPEM2,
SPEN, SPHAR, SPIB, SPMIP2, SPN, SPNS2, SPNS3, SPTA1, SPTY2D1, SRF, SRRM3, SSBP4, STAG3L1, STAMBP, STK10, STK11, STK32C, STOX2, STT3A, STUM, STX10, SUDS3, SUPV3L1, SUV39H2, SYNGR3,
SYNM, SYPL2, SYT12, SZT2, TAAR8, TAF12, TAF15, TAF1C, TAL1, TAOK2, TAOK3, TBC1D24, TBK1, TBX21, TCAP, TCTA, TCTN1, TDRD12, TEDC2, TERF2, TEX13B, TEX261, TFAP4, TFRC, TGFB2,
THAP3, THUMPD3, TIMM17B, TLCD3A, TLK2, TMBIM1, TMBIM4, TMC7, TMC8, TMEM109, TMEM18, TMEM202, TMEM218, TMEM254, TMEM54, TMEM61, TMEM72, TMEM94, TMPRSS4, TMT1A, TNFRSF1A, TNK1, TNK2, TNPO3, TNRC6C,
TOMM22, TOMM5, TOPORS, TOR1B, TP53, TPX2, TRAF3, TRAIP, TRAPPC6A, TREML2, TRIM16L, TRIM23, TRIM4, TRIM64B, TRIM65, TSEN34, TSG101, TSKS, TSPAN16, TSSK6, TST, TTC14, TTC36, TTC9C, TTF1,
TTTY4, TTYH2, TUBGCP4, TUSC2, TYMS, TYMSOS, TYROBP, UBE2H, UBE2Q1, UBE4A, UBFD1, UBOX5, UBR4, UFC1, UFD1, UHRF2, UMODL1-AS1, UQCC4, UQCRC2, USHBP1, USO1, USP6, USP8, VAMP2, VASN,
VCP, VDAC3, VPS18, VPS33B, VSTM2L, VSX2, VTA1, VWCE, WBP2, WDR11, WDR4, WDR46, WDR82, WEE1, WFDC10B, WFIKKN1, WNT10A, WNT3, WRAP73, XKR3, XPC, XPO7, XRCC4, XTBD1, XXYLT1,
YIPF5, YJEFN3, YPEL3, YWHAE, YWHAZ, ZAN, ZBTB21, ZBTB25, ZBTB41, ZBTB49, ZBTB7B, ZC3H12A, ZC3H7A, ZCCHC7, ZDHHC1, ZDHHC6, ZFAND2B, ZFAND3, ZFPM1, ZFTRAF1, ZMAT2, ZMYND12, ZMYND15, ZNF114, ZNF12,
ZNF135, ZNF17, ZNF174, ZNF200, ZNF22-AS1, ZNF224, ZNF225, ZNF226, ZNF250, ZNF251, ZNF284, ZNF34, ZNF347, ZNF415, ZNF428, ZNF432, ZNF442, ZNF518A, ZNF527, ZNF534, ZNF550, ZNF555, ZNF564, ZNF57, ZNF575,
ZNF578, ZNF582, ZNF595, ZNF609, ZNF654, ZNF689, ZNF699, ZNF7, ZNF708, ZNF717, ZNF764, ZNF768, ZNF781, ZNF787, ZNF800, ZNF845, ZNF875, ZNFX1, ZSCAN18
